HERC1 (Homo sapiens): relations recorded in curated interaction databases

HERC1 interacts with ABL1 (BioGRID) [PMID 33477751]; ADAMTS13 (BioGRID) [PMID 33961781]; AFG2B (BioGRID) [PMID 33961781]; AGMAT (BioGRID) [PMID 33961781]; AKT3 (BioGRID) [PMID 33961781]; ANLN (BioGRID) [PMID 31586073]; ARF1 (BioGRID) [PMID 8861955]; ARHGAP29 (BioGRID) [PMID 26186194]; ATAT1 (BioGRID) [PMID 33961781]; ATG16L1 (BioGRID) [PMID 37689310]; BAK1 (BioGRID) [PMID 25408501]; BRCA1 (BioGRID) [PMID 25184681]; BYSL (BioGRID) [PMID 22863883]; C1orf87 (IntAct/BioGRID) [PMID 28514442, 33961781]; C2CD4A (BioGRID) [PMID 33961781]; C2CD4B (BioGRID) [PMID 33961781]; C3orf20 (BioGRID) [PMID 33961781]; CANX (IntAct/BioGRID) [PMID 30021884]; CCDC65 (IntAct/BioGRID) [PMID 28514442, 33961781]; CD247 (BioGRID) [PMID 33961781]; CHAC2 (BioGRID) [PMID 33961781]; CIMAP2 (BioGRID) [PMID 33961781]; CIT (BioGRID) [PMID 31586073]; CLTC (BioGRID) [PMID 9233772]; CSNK1A1 (IntAct/BioGRID) [PMID 28514442, 33961781].
HERC1 interacts with CUL3 (BioGRID) [PMID 35563538]; D2HGDH (BioGRID) [PMID 33961781]; DFFA (BioGRID) [PMID 17353931]; DHFR2 (BioGRID) [PMID 34079125]; DHX40 (BioGRID) [PMID 33961781]; DIRAS3 (BioGRID) [PMID 34079125]; DNM3 (BioGRID) [PMID 26186194]; DUXAP10 (BioGRID) [PMID 33961781]; ECHS1 (IntAct/BioGRID) [PMID 26186194, 28514442, 33961781]; EDEM1 (BioGRID) [PMID 32423001]; EEF1AKMT3 (BioGRID) [PMID 33961781]; EGFR (BioGRID) [PMID 28065597]; EP300 (BioGRID/HPRD) [PMID 16051665]; FAM120AOS (BioGRID) [PMID 33961781]; FBXW5 (BioGRID) [PMID 33961781]; FGF11 (BioGRID) [PMID 28027390]; FLII (BioGRID) [PMID 33961781]; FMO5 (IntAct/BioGRID) [PMID 28514442, 33961781]; FNDC11 (BioGRID) [PMID 33961781]; FOXRED2 (BioGRID) [PMID 33961781]; GCNT3 (IntAct/BioGRID) [PMID 28514442, 33961781]; GLI2 (IntAct/BioGRID) [PMID 35140242]; GRIPAP1 (BioGRID) [PMID 22863883]; HERC2 (BioGRID) [PMID 25476789]; HES6 (BioGRID) [PMID 33961781].
HERC1 interacts with HMGN2 (IntAct/BioGRID) [PMID 30021884]; IFIT1B (IntAct/BioGRID) [PMID 28514442, 33961781]; IFT56 (BioGRID) [PMID 33961781]; INF2 (BioGRID) [PMID 33961781]; IQCF2 (BioGRID) [PMID 33961781]; IQGAP3 (BioGRID) [PMID 33961781]; IRAK1BP1 (BioGRID) [PMID 33961781]; JUN (IntAct) [PMID 20195357]; KCMF1 (BioGRID) [PMID 22863883]; KIF14 (BioGRID) [PMID 31586073]; KIF1B (BioGRID) [PMID 29395067]; KIF20A (BioGRID) [PMID 31586073]; KLHL14 (BioGRID) [PMID 33961781]; LAPTM5 (BIND/HPRD) [PMID 15231748]; MCM5 (BioGRID) [PMID 33961781]; METTL14 (BioGRID) [PMID 36597993]; MLF1 (BioGRID) [PMID 26186194]; MORC1 (IntAct/BioGRID) [PMID 26186194, 28514442, 33961781]; MYL12A (BioGRID) [PMID 22863883]; NDC80 (BioGRID) [PMID 34079125]; NEUROG3 (IntAct/BioGRID) [PMID 28514442, 33961781]; NOS2 (BioGRID) [PMID 23438482]; NPAS1 (BioGRID) [PMID 33961781]; PABPC5 (BioGRID) [PMID 33961781]; PEX11A (BioGRID) [PMID 33961781].
HERC1 interacts with PKM (BioGRID/HPRD) [PMID 12650930]; PPEF1 (IntAct/BioGRID) [PMID 28330616]; PPM1M (BioGRID) [PMID 33961781]; PRC1 (BioGRID) [PMID 31586073]; PRKN (BioGRID) [PMID 35256949]; PSMD14 (BioGRID) [PMID 30745168]; PTBP3 (IntAct) [PMID 22575643]; PTPN1 (BioGRID) [PMID 32877691]; PXMP2 (BioGRID) [PMID 34079125]; RAB15 (BioGRID) [PMID 33961781]; RABGEF1 (IntAct/BioGRID) [PMID 28514442, 33961781]; RAF1 (BioGRID) [PMID 30140388]; RAPGEF5 (IntAct/BioGRID) [PMID 28514442, 33961781]; RAPSN (BioGRID) [PMID 26186194, 33961781]; RCL1 (BioGRID) [PMID 33961781]; RHOB (BioGRID) [PMID 31871319]; RNF11 (BIND/HPRD) [PMID 15231748]; RPL10 (BioGRID) [PMID 33961781]; RSPH10B2 (BioGRID) [PMID 26186194]; SCHIP1 (IntAct) [PMID 20195357]; SENP3 (BioGRID) [PMID 33961781]; SMOX (IntAct/BioGRID) [PMID 28514442, 33961781]; SNX6 (BioGRID) [PMID 33961781]; SOX9 (BioGRID) [PMID 24155239]; SPDYC (BioGRID) [PMID 33961781].
HERC1 interacts with SSH3 (IntAct/BioGRID) [PMID 27880917, 28514442, 33961781]; TFDP3 (IntAct/BioGRID) [PMID 26186194, 28514442, 33961781]; TIGD6 (IntAct/BioGRID) [PMID 28514442, 33961781]; TLCD5 (BioGRID) [PMID 33961781]; TOP3B (BioGRID) [PMID 35748872]; TPTE2 (IntAct/BioGRID) [PMID 28514442, 33961781]; TRIM67 (BioGRID) [PMID 36215168]; TRMU (BioGRID) [PMID 33961781]; TRPC4AP (IntAct/BioGRID) [PMID 28514442, 33961781]; TSC2 (BioGRID) [PMID 16464865]; TTC6 (BioGRID) [PMID 33961781]; TTI1 (BioGRID) [PMID 33961781]; TTLL1 (BioGRID) [PMID 26186194]; UBC (BioGRID) [PMID 28190767]; UBE2D2 (BioGRID) [PMID 29643511]; UBE2D3 (BioGRID) [PMID 24155239]; UBE2L3 (BioGRID) [PMID 29643511]; UBE2S (BioGRID) [PMID 26949039]; UBXN6 (BioGRID) [PMID 33961781]; UCN3 (BioGRID) [PMID 33961781]; UNK (BioGRID) [PMID 25737280]; UPP1 (BioGRID) [PMID 33961781]; USP15 (BioGRID) [PMID 28276505]; USP18 (BioGRID) [PMID 26186194]; USP7 (BioGRID) [PMID 36243803].
HERC1 interacts with VIRMA (BioGRID) [PMID 29507755]; VPS36 (IntAct/BioGRID) [PMID 28514442, 33961781]; VWA2 (BioGRID) [PMID 33961781]; WDFY3 (IntAct/BioGRID) [PMID 28514442, 33961781]; WHAMMP3 (BioGRID) [PMID 33961781]; YWHAH (IntAct/BioGRID) [PMID 28514442, 33961781]; ZBBX (IntAct/BioGRID) [PMID 28514442, 33961781]; ZNF136 (BioGRID) [PMID 33961781]; ZNF223 (IntAct/BioGRID) [PMID 28514442, 33961781]; ZNF555 (IntAct/BioGRID) [PMID 28514442, 33961781]; ZNF563 (IntAct/BioGRID) [PMID 28514442]; ZNF571 (IntAct/BioGRID) [PMID 28514442, 33961781]; ZNF610 (IntAct/BioGRID) [PMID 28514442, 33961781].
HERC1 is in a complex with CLTC (CORUM) [PMID 9233772]; HSPA1A (CORUM) [PMID 9233772]; TSC2 (CORUM) [PMID 16464865].